Organism: Rattus norvegicus
Source: Alliance of Genome Resources disease annotations
Evidence codes: IDA direct assay; IEA electronic annotation

Associated genes (2):
- Fgf2 (fibroblast growth factor 2): marker via orthology, IEA based on FGF2 (Hsa)
- Men1 (menin 1): implicated via orthology, IEA based on MEN1 (Hsa), Men1 (Mmu), Mnn1 (Dme), men1 (Dre)

Shown not to apply (1):
- Men1 : not implicated, IDA PMID:12036912

Disease: multiple endocrine neoplasia type 1
A multiple endocrine neoplasia that has material basis in a mutation in the MEN1 tumor suppressor gene and is characterized by over active endocrine glands frequently involving tumors of the parathyroid glands, the pituitary gland, and the pancreas.
Identifier: DOID:10017
Synonyms: MEA 1; MEA I; MEN 1; MEN1; MEN1-RELATED CONDITION; MEN I
Parent terms: is a autosomal dominant disease; is a multiple endocrine neoplasia
